Organism: Homo sapiens
Source: miEAA, NPInter mature

microRNAs (14):
hsa-miR-136-3p, hsa-miR-146a-3p, hsa-miR-146b-5p, hsa-miR-185-3p, hsa-miR-19b-1-5p, hsa-miR-28-3p, hsa-miR-335-3p, hsa-miR-382-5p, hsa-miR-4306, hsa-miR-455-3p, hsa-miR-4644, hsa-miR-486-3p, hsa-miR-488-3p, hsa-miR-7153-5p

microRNA set: NONHSAG000647
